Disease: leukemia
Species: Drosophila melanogaster
Database: Alliance of Genome Resources disease annotations
Description: A cancer that affects the blood or bone marrow characterized by an abnormal proliferation of blood cells.
Identifier: DOID:1240
Synonyms: leucocythaemia; leucocythaemias; leucocythemia; leucocythemias; leukemias
Parent terms: is a hematologic cancer; is a Neoplasms by Histologic Type
Child terms with annotated genes: chronic leukemia (3); lymphoid leukemia (149); childhood leukemia (2); myeloid leukemia (179); polycythemia vera (6)
Evidence codes: IEA electronic annotation

Associated genes (43):
- ARY (Aldo-keto reductase on Y): implicated via orthology, IEA based on AKR1C3 (Hsa)
- RhoGAP1A (Rho GTPase activating protein at 1A): implicated via orthology, IEA based on BCR (Hsa)
- Acer (Angiotensin-converting enzyme-related): implicated via orthology, IEA based on ACE (Hsa)
- gpp (grappa): implicated via orthology, IEA based on DOT1 (Sce)
- Ance-3 (Ance-3): implicated via orthology, IEA based on ACE (Hsa)
- hop (hopscotch): implicated via orthology, IEA based on JAK2 (Hsa)
- aop (anterior open): implicated via orthology, IEA based on ETV6 (Hsa)
- achi (achintya): implicated via orthology, IEA based on CUP9 (Sce)
- Ance-5 (Ance-5): implicated via orthology, IEA based on ACE (Hsa)
- Dfd (Deformed): implicated, CEA (P{UAS-Dfd.G.HA}unspecified) PMID:33469139
- CG10863 (uncharacterized protein): implicated via orthology, IEA based on AKR1C3 (Hsa)
- vis (vismay): implicated via orthology, IEA based on CUP9 (Sce)
- GstT4 (Glutathione S transferase T4): implicated via orthology, IEA based on GSTT1 (Hsa)
- GstT1 (Glutathione S transferase T1): implicated via orthology, IEA based on GSTT1 (Hsa)
- Gpxl (Glutathione peroxidase-like): implicated via orthology, IEA based on GPX1 (Hsa)
- GstT2 (Glutathione S transferase T2): implicated via orthology, IEA based on GSTT1 (Hsa)
- GstT3 (Glutathione S transferase T3): implicated via orthology, IEA based on GSTT1 (Hsa)
- hth (homothorax): implicated via orthology, IEA based on CUP9 (Sce), unc-62 (Cel)
- CG3961 (uncharacterized protein): implicated via orthology, IEA based on ACSL6 (Hsa)
- abd-A (abdominal A): implicated, CEA (P{UAS-abd-A.HA}unspecified) PMID:33469139
- htl (heartless): implicated via orthology, IEA based on FGFR1 (Hsa)
- btl (breathless): implicated via orthology, IEA based on FGFR1 (Hsa)
- l(2)gl (lethal (2) giant larvae): implicated, CEA (P{UAS-Ras85D.V12}unspecified|P{KK100777}unspecified) PMID:28476910
- Ubx (Ultrabithorax): implicated, CEA (P{UAS-Ubx.HA.U}unspecified) PMID:33469139
- Daxx (Daxx-like protein): marker via orthology, IEA based on DAXX (Hsa)
- csw (corkscrew): implicated, CEA (P{UASp-csw.T73I}unspecified) PMID:32457793
- scrib (scribble): implicated, CEA (P{UAS-Ras85D.V12}unspecified|P{KK101128}unspecified) PMID:28476910
- Ance (Angiotensin converting enzyme): implicated via orthology, IEA based on ACE (Hsa)
- alphaTub84B (alpha-Tubulin at 84B): implicated via orthology, IEA based on TUB3 (Sce)
- Fadd (Fas-associated death domain): implicated via orthology, IEA based on FADD (Hsa)
- Stat92E (Signal-transducer and activator of transcription protein at 92E): implicated via orthology, IEA based on STAT5B (Hsa)
- Ras85D (Ras oncogene at 85D): implicated, CEA (P{UAS-Ras85D.V12}unspecified|P{KK101128}unspecified) PMID:28476910; CEA (P{UAS-Ras85D.V12}unspecified) PMID:28476910; CEA (P{UAS-Ras85D.V12}unspecified|P{KK100777}unspecified) PMID:28476910 | implicated via orthology, IEA based on Nras (Rno)
- alphaTub84D (alpha-Tubulin at 84D): implicated via orthology, IEA based on TUB3 (Sce)
- ash1 (absent, small, or homeotic discs 1): implicated via orthology, IEA based on lin-59 (Cel)
- mxc (multi sex combs): implicated, CEA (mxc<1>) PMID:36226812
- CG9436 (uncharacterized protein): implicated via orthology, IEA based on AKR1C3 (Hsa)
- p53 (p53): marker via orthology, IEA based on TP53 (Hsa)
- Pvr (PDGF- and VEGF-receptor related): implicated via orthology, IEA based on PDGFRA (Hsa)
- tefu (telomere fusion): implicated via orthology, IEA based on Atm (Rno)
- alphaTub85E (alpha-Tubulin at 85E): implicated via orthology, IEA based on TUB3 (Sce)
- Ance-4 (Ance-4): implicated via orthology, IEA based on ACE (Hsa)
- Ance-2 (Ance-2): implicated via orthology, IEA based on ACE (Hsa)
- sens-2 (senseless-2): marker via orthology, IEA based on GFI1 (Hsa)

Further genes annotated to more specific terms (228):
Abl, Ak3, Akt, Alh, Asx, B52, Bgb, Bhmt, Brd7-9, Bro, Btk, bur, C15, Calr, Cbl, CG10226, CG10283, CG10621, CG14882, CG31294, CG32271, CG3294, CG33159, CG34274, CG34297,
CG34355, CG3556, CG4820, CG5938, CG6980, CG7560, CG7786, CG8891, CG9095, Cht10, Cht7, Cht9, Cont, Cph, Crk, CTCF, CycA, CycD, Cyp18a1, Cyp303a1, Cyp305a1, Cyp6a13, Cyp6a14, Cyp6a16, Cyp6a17,
Cyp6a18, Cyp6a19, Cyp6a20, Cyp6a23, Cyp6a8, Cyp6a9, Cyp6d2, Cyp6d4, Cyp6g1, Cyp6g2, Cyp6v1, Cyp6w1, Cyp9b1, Cyp9b2, Cyp9c1, Cyp9f2, Cyp9f3, Cyp9h1, dap, Dhfr, dos, dpn, E(z), E2f1, Egfr,
EndoA, enok, Ercc1, Ets65A, fal, Fas2, Fit1, Fit2, FoxP, fs(1)h, Galphas, GATAd, Gbeta13F, Graf, grn, HDAC1, HDAC4, Hex-A, Hex-C, Hex-t2, His1:CG31617, His1:CG33801, His1:CG33804, His1:CG33807, His1:CG33810,
His1:CG33813, His1:CG33816, His1:CG33819, His1:CG33822, His1:CG33825, His1:CG33828, His1:CG33831, His1:CG33834, His1:CG33837, His1:CG33840, His1:CG33843, His1:CG33846, His1:CG33849, His1:CG33852, His1:CG33855, His1:CG33858, His1:CG33861, His1:CG33864, HLH3B, Ho, htk, Idgf1, Idgf2, Idgf3, Idgf4,
Idgf5, Idgf6, Idh, if, Jheh1, Jheh2, Jheh3, Kdm2, Kdm3, knk, kon, lap, Lnk, lz, Mdr49, Mdr50, Mdr65, Med, mei-P26, mr, MRP, Mrtf, Myb, Myc, mys,
N, nbs, Nct, nec, nej, Nf1, Nlp, Nop60B, Nos, Nph, NSD, Nup214, Nup98-96, Pc, Pgi, phtm, pira, Plc21C, Prp8, Psc, Pten, Ror, RpL10, RpL11, RpL5,
RpS15, RunxA, RunxB, salm, salr, SC35, SF2, Sf3b1, slbo, SmE, Snmp1, Snmp2, Sod2, sphe, Spn27A, Spn28B, Spn28Da, Spn28Db, Spn28F, Spn31A, Spn38F, Spn42Dd, Spn43Aa, Spn47C, Spn53F,
Spn55B, Spn88Ea, Spn88Eb, spo, spok, srp, su(r), sv, tai, tbrd-1, Tes, Tet, Tet2, Tg, TM9SF2, Top2, trx, Ts, Tsr1, Ugt302K1, Ugt35C1, Ugt49B2, Utx, velo, Xpd,
XRCC1, zfh1, Zyx
